NDUFA7
Homo sapiens, Enrichr library BioPlex 2017

Set type: proteins that physically interact with the named protein or belong to its complex
Resource: http://bioplex.hms.harvard.edu/

Genes (12):
DNAJC30, ENPP6, FUT1, NDUFA13, NDUFA8, NDUFB11, NDUFS3, NDUFS6, NDUFS7, SSMEM1, TMX2, VAPB
